# positive regulation of calcium ion transmembrane transport

Organism: Homo sapiens
Source: Gene Ontology annotations
Aspect: biological process
Evidence codes: IDA direct assay

Any process that activates or increases the frequency, rate or extent of calcium ion transmembrane transport.

Genes annotated directly (1):
- TOR2A (torsin family 2 member A): involved in, IDA PMID:12910263

Further genes annotated to more specific terms (54):
ADCYAP1R1, AKAP5, AKAP6, APLNR, ASPH, BDKRB1, CACNB2, CAPN3, CASQ1, CAV1, CD19, CD4, CEMIP, CX3CL1, CXCL10, CXCL11, CXCL9, CXCR3, DRD1, F2, F2R, F2RL3, G6PD, GPER1, GRIN1,
GRM6, GSTO1, IL13, LACRT, MIR1-1, MS4A1, NPSR1, NTSR1, P2RX1, P2RX2, P2RX3, P2RX4, P2RX5, P2RX7, P2RY6, PDPK1, PLA2G1B, PLCG1, PPP3CA, PPP3CB, PPP3CC, PPP3R1, PPP3R2, SNCA, SRI,
THY1, TRPC1, TRPC3, XCL1

Identifier: GO:1904427
Synonyms: positive regulation of calcium ion membrane transport; positive regulation of transmembrane calcium transport; up regulation of calcium ion membrane transport; up regulation of calcium ion transmembrane transport; up regulation of transmembrane calcium transport; up-regulation of calcium ion membrane transport
Parent terms: is a positive regulation of calcium ion transport; is a regulation of calcium ion transmembrane transport; is a positive regulation of cation transmembrane transport
Regulates: positively regulates calcium ion transmembrane transport
Child terms with annotated genes: positive regulation of calcium ion transport into cytosol (12); positive regulation of release of sequestered calcium ion into cytosol (30); positive regulation of calcium ion transmembrane transport via high voltage-gated calcium channel (3); positive regulation of calcium ion import across plasma membrane (10)
